Rnf138
Mus musculus, miEAA, miRTarBase mature

microRNAs (2):
- mmu-miR-24-3p
- mmu-miR-26a-5p
